MSTN (Homo sapiens): relations recorded in MSigDB transcription factor motif sets

MSTN has its expression controlled by AR; ATP12A; FOXA1; FOXD3; FOXJ2; FOXL1; GTF3A; JUN; LEF1; NF1; NFE2L2; NKX2-1; ONECUT1; PGR; REPIN1; TFAP2C; TP53; VSX1; ZEB1.